Organism: Rattus norvegicus
Source: NCI-Nature Pathway Interaction Database, Enrichment Map gene sets
Note: members projected from human orthologs

Genes (35):
- Aurka (aurora kinase A)
- Aurkb (aurora kinase B)
- Aurkc (aurora kinase C)
- Bub1 (BUB1 mitotic checkpoint serine/threonine kinase)
- Cbx5 (chromobox 5)
- Cdca8 (cell division cycle associated 8)
- Cenpa (centromere protein A)
- Cul3 (cullin 3)
- Des (desmin)
- Incenp (inner centromere protein)
- Kif20a (kinesin family member 20A)
- Kif23 (kinesin family member 23)
- Kif2c (kinesin family member 2C)
- Klhl13 (kelch-like family member 13)
- Klhl9 (kelch-like family member 9)
- Mylk (myosin light chain kinase)
- Ncapd2 (non-SMC condensin I complex, subunit D2)
- Ncapg (non-SMC condensin I complex, subunit G)
- Ncaph (non-SMC condensin I complex, subunit H)
- Ndc80 (NDC80 kinetochore complex component)
- Npm1 (nucleophosmin 1)
- Nsun2 (NOP2/Sun RNA methyltransferase 2)
- Pebp1 (phosphatidylethanolamine binding protein 1)
- Ppp1cc (protein phosphatase 1 catalytic subunit gamma)
- Ppp2r5d (protein phosphatase 2, regulatory subunit B', delta)
- Psma3 (proteasome 20S subunit alpha 3)
- Racgap1 (Rac GTPase-activating protein 1)
- Rasa1 (RAS p21 protein activator 1)
- Rhoa (ras homolog family member A)
- Septin1 (septin 1)
- Sgo1 (shugoshin 1)
- Smc2 (structural maintenance of chromosomes 2)
- Stmn1 (stathmin 1)
- Tacc1 (transforming, acidic coiled-coil containing protein 1)
- Vim (vimentin)

Pathway: Aurora B signaling
